regulation of mitotic cell cycle phase transition (GO:1901990)
Saccharomyces cerevisiae, YeastEnrichr library GO Biological Process 2018

Set type: genes annotated to a Gene Ontology biological process

Genes (25):
GIC2 NUR1 SKP1 MOB1 TEM1 IGO1 UBC11 CDC42 CDC14 SPO12 CDC24 RIM15 CLA4 NET1 SSL2 ESP1 IGO2 CDC28 GIC1 MND2 STE20 CDC15 SWM1 LTE1 RIO1
